# regulation of endocytosis

Organism: Homo sapiens
Source: Gene Ontology annotations
Aspect: biological process
Evidence codes: IBA biological aspect of ancestor; IDA direct assay; IEA electronic annotation; IMP mutant phenotype; IPI physical interaction; ISS sequence or structural similarity; NAS non-traceable author statement; TAS traceable author statement

Any process that modulates the frequency, rate or extent of endocytosis.

Genes annotated directly (24):
- ABL1 (ABL proto-oncogene 1, non-receptor tyrosine kinase): involved in, TAS PMID:20841568; IEA
- ABL2 (ABL proto-oncogene 2, non-receptor tyrosine kinase): involved in, TAS PMID:20841568; IEA
- AP2S1 (adaptor related protein complex 2 subunit sigma 1): involved in, TAS PMID:10753805
- CD177 (CD177 molecule): involved in, IDA (has input CEACAM8; has input ITGB2) PMID:28807980
- CD22 (CD22 molecule): involved in, IDA (has input polysaccharide) PMID:17562860
- CDH13 (cadherin 13): involved in, IMP PMID:17573778
- HIP1 (huntingtin interacting protein 1): involved in, NAS PMID:20074057
- HIP1R (huntingtin interacting protein 1 related): involved in, IMP PMID:14742709; NAS PMID:20074057; IEA
- NUMB (NUMB endocytic adaptor protein): acts upstream of or within, IMP (has input SLC1A1) PMID:27358480
- OPHN1 (oligophrenin 1): involved in, IBA; IEA
- PICALM (phosphatidylinositol binding clathrin assembly protein): involved in, IMP PMID:18182011
- PLLP (plasmolipin): acts upstream of or within, ISS
- PTPN1 (protein tyrosine phosphatase non-receptor type 1): involved in, IDA PMID:21135139
- RIT2 (Ras like without CAAX 2): involved in, IMP (has input SLC6A3; occurs in neuron) PMID:21957239
- RUFY1 (RUN and FYVE domain containing 1): involved in, IPI with EPHA3 PMID:11877430; IBA; IEA
- RUFY2 (RUN and FYVE domain containing 2): involved in, ISS PMID:11877430
- SGSM3 (small G protein signaling modulator 3): involved in, IMP PMID:16086013
- SNX12 (sorting nexin 12): involved in, IMP PMID:22709416
- SNX17 (sorting nexin 17): involved in, NAS PMID:12169628
- SPHK1 (sphingosine kinase 1): involved in, IDA PMID:24929359; IDA PMID:28049734; IBA; IEA
- STON1 (stonin 1): involved in, IDA PMID:11454741; IEA; IBA
- STON2 (stonin 2): involved in, IEA; IBA; ISS PMID:14726597
- TSC2 (TSC complex subunit 2): involved in, ISS
- ZFYVE16 (zinc finger FYVE-type containing 16): involved in, TAS PMID:11546807

Genes annotated directly: involved in, IEA (7):
- EHD4 (EH domain containing 4)
- BIN1 (bridging integrator 1)
- SYT7 (synaptotagmin 7)
- SYT4 (synaptotagmin 4)
- SYT1 (synaptotagmin 1)
- ARAP1 (ArfGAP with RhoGAP domain, ankyrin repeat and PH domain 1)
- LRP1 (LDL receptor related protein 1)

Genes annotated directly: involved in, IBA (6):
- ARFGAP1 (ARF GTPase activating protein 1)
- PACSIN1 (protein kinase C and casein kinase substrate in neurons 1)
- PACSIN2 (protein kinase C and casein kinase substrate in neurons 2)
- PACSIN3 (protein kinase C and casein kinase substrate in neurons 3)
- RAB4A (RAB4A, member RAS oncogene family)
- RAB4B (RAB4B, member RAS oncogene family)

Further genes annotated to more specific terms (264):
AAK1, ABCA13, ABCA2, ABCA7, ACTB, ACTG1, ADIPOQ, AHI1, AHSG, ALOX15, ANGPT1, ANKFY1, ANKRD13A, ANKRD13B, ANKRD13D, ANO6, ANXA2, AP2B1, AP2M1, APELA, APLN, APLNR, APOA1, APOA2, APOA5,
APOC1, APOC2, APOC3, APOE, APP, APPL1, APPL2, ARC, ARF1, ARF6, ARPC3, ARRB1, ARRB2, ATAD1, ATXN2, AXL, AZU1, B2M, BICD1, BMP2K, BTK, C2, C3, C4A, C4B,
CALM3, CALR, CALY, CAMK1D, CAV1, CAV3, CBL, CBLL1, CCDC32, CCL19, CCL2, CCL21, CCR7, CD14, CD151, CD300A, CD300LF, CD47, CD5L, CD63, CDC42, CFB, CFP, CLEC7A, CLIP3,
CLN3, CLU, COLEC10, COLEC11, CSK, CYBA, DAB2, DGKD, DGKQ, DKK1, DLG4, DLL1, DOCK2, DRD2, DRD4, DTNBP1, DYSF, EEF2K, EFNB2, EGF, EPHA3, F2RL1, FCGR1A, FCGR1BP, FCGR2A,
FCGR2B, FCGR2C, FCN1, FCN2, FCN3, FGR, FLOT1, FMR1, FPR2, GAS6, GATA2, GPC3, GREM1, GSG1L, H1-1, HAMP, HCK, HFE, HMGB1, HPCA, IFNG, IL15, IL15RA, IL2RB, IL2RG,
IL4, INSR, IQSEC1, IQSEC2, IQSEC3, ITGA2, ITGAV, ITGB3, ITSN1, LDLRAP1, LETMD1, LGALS3, LILRB1, LMAN2, LPAR1, LRPAP1, LRRK2, LRSAM1, LYAR, MAGI2, MASP1, MASP2, MBL2, MCTP1, MDM2,
MERTK, MIR17, MIR181B1, MIR183, MIR185, MIR199A1, MIR205, MIR20A, MIR27B, MKLN1, MTMR2, MYLK, MYO18A, NCDN, NCKAP1L, NECAB2, NEDD4L, NEU3, NLGN1, NOC4L, NR1H2, NR1H3, NRG1, NTF3, PARK7,
PCSK9, PICK1, PIK3CB, PIP4P2, PIP5K1C, PLA2G5, PLCG2, PLSCR1, PPP3CB, PPP3CC, PPP3R1, PPT1, PRKACA, PRKD1, PRKN, PROM2, PRTN3, PTPRC, PTPRJ, PYCARD, RAB21, RAB27A, RAB31, RABEP1, RAC1,
RACK1, RALA, RAP1A, RIN3, RNF216, ROCK1, RSPO1, RUBCN, SCAMP5, SCARB1, SDCBP, SELE, SERPINE1, SFRP4, SFTPD, SGIP1, SH3GL3, SIRPA, SIRPB1, SIRPG, SLC11A1, SLC17A7, SMAP1, SMPD1, SNAP91,
SNCA, SNX3, SNX33, SNX9, SOD1, SPACA3, SRC, STAP1, STAT3, STX1B, SUSD4, SYK, SYT11, SYT17, TAMALIN, TBC1D5, TF, TFR2, TGFB1, TGM2, TLR2, TNK2, TOR1A, TREM2, TSG101,
TUB, TULP1, UBQLN2, UNC119, USH1G, USP46, USP6, VAC14, VEGFA, VPS28, VTN, WASL, WDR54, WNT3A

Identifier: GO:0030100
Parent terms: is a regulation of transport; is a regulation of cellular component organization
Regulates: regulates endocytosis
Child terms with annotated genes: negative regulation of endocytosis (66); positive regulation of endocytosis (158); regulation of receptor-mediated endocytosis (122); regulation of pinocytosis (12); regulation of phagocytosis (101); regulation of synaptic vesicle endocytosis (23); regulation of ubiquitin-dependent endocytosis (2); regulation of caveolin-mediated endocytosis (7)
